X-linked lissencephaly 1
Homo sapiens, Rat Genome Database disease ontology annotations

A lissencephaly characterized by classic lissencephaly and intellectual disability in males that has material basis in mutation in DCX on chromosome Xq23.

Identifier: DOID:0112239
Synonyms: DCX-RELATED DISORDER; lissencephalies type 1; lissencephaly 1; lissencephaly type 1; lissencephaly type 1 due to doublecortin gene mutation; LISX1
Parent terms: is a lissencephaly; is a X-linked monogenic disease
Evidence codes: IAGP association of genotype and phenotype

Genes annotated directly (2):
- DCX (doublecortin): IAGP from ClinVar; IAGP from OMIM; IAGP from ClinVar PMID:10369164; 13 more
- PAFAH1B1 (platelet activating factor acetylhydrolase 1b regulatory subunit 1): IAGP from ClinVar; IAGP from ClinVar PMID:11115846; IAGP from ClinVar PMID:12885796; 6 more
